Organism: Homo sapiens
Source: MSigDB 2026.2.Hs, GO biological process

Members (6):
NSUN2, ANGEL2, AKT1, RNH1, TRDMT1, METTL1

Set: GOBP_REGULATION_OF_TRNA_METABOLIC_PROCESS
regulation of tRNA metabolic process
Exact source: GO:1903326
